calcium channel inhibitor activity
Gallus gallus, Gene Ontology annotations

Binds to and stops, prevents, or reduces the activity of a calcium channel.

Identifier: GO:0019855
Parent terms: is a calcium channel regulator activity; is a ion channel inhibitor activity
Aspect: molecular function
Evidence codes: IBA biological aspect of ancestor; IEA electronic annotation

Genes annotated directly (1):
- SLC30A1 (solute carrier family 30 member 1): enables, IBA; IEA

Genes annotated directly: enables, IEA (5):
CALM1 ITPR1 PACSIN3 STX1A YWHAE
